Compound: PD085960
Species: Homo sapiens
Database: Probes & Drugs

Targets (4):
- ADAMTS13 (ADAM metallopeptidase with thrombospondin type 1 motif 13): biochemical pActivity 4.7
- MMP14 (matrix metallopeptidase 14): biochemical pActivity 4.62
- ADAMTS4 (ADAM metallopeptidase with thrombospondin type 1 motif 4): biochemical pActivity 4.64
- ADAMTS5 (ADAM metallopeptidase with thrombospondin type 1 motif 5): biochemical pActivity 6.64
